Set: TG(20:4(8Z,11Z,14Z,17Z)/20:2n6/22:6(4Z,7Z,10Z,13Z,16Z,19Z))
Species: Homo sapiens
Database: Harmonizome dataset HMDB Metabolites of Enzymes
Link: http://www.hmdb.ca/metabolites/HMDB55624
Set type: metabolite
Association: protein-metabolite associations by manual literature curation
Measurement: association by literature curation

Genes (34):
- APOA1 (apolipoprotein A1)
- APOA4 (apolipoprotein A4)
- APOA5 (apolipoprotein A5)
- APOB (apolipoprotein B)
- APOC3 (apolipoprotein C3)
- APOE (apolipoprotein E)
- CD36 (CD36 molecule (CD36 blood group))
- CEL (carboxyl ester lipase)
- CES1 (carboxylesterase 1)
- CETP (cholesteryl ester transfer protein)
- CPT1A (carnitine palmitoyltransferase 1A)
- CPT1B (carnitine palmitoyltransferase 1B)
- CPT2 (carnitine palmitoyltransferase 2)
- DGAT1 (diacylglycerol O-acyltransferase 1)
- DGAT2 (diacylglycerol O-acyltransferase 2)
- LIPA (lipase A, lysosomal acid type)
- LIPC (lipase C, hepatic type)
- LIPE (lipase E, hormone sensitive type)
- LIPF (lipase F, gastric type)
- LIPG (lipase G, endothelial type)
- LPL (lipoprotein lipase)
- MGLL (monoglyceride lipase)
- MOGAT1 (monoacylglycerol O-acyltransferase 1)
- MOGAT2 (monoacylglycerol O-acyltransferase 2)
- MOGAT3 (monoacylglycerol O-acyltransferase 3)
- MTTP (microsomal triglyceride transfer protein)
- P4HB (prolyl 4-hydroxylase subunit beta)
- PLB1 (phospholipase B1)
- PNLIP (pancreatic lipase)
- PNLIPRP1 (pancreatic lipase related protein 1)
- PNLIPRP2 (pancreatic lipase related protein 2 (gene/pseudogene))
- PNPLA3 (patatin like domain 3, 1-acylglycerol-3-phosphate O-acyltransferase)
- PNPLA4 (patatin like domain 4, phospholipase and triacylglycerol lipase)
- SLC27A1 (solute carrier family 27 member 1)
